# dilated cardiomyopathy 1S

Organism: Homo sapiens
Source: Rat Genome Database disease ontology annotations
Evidence codes: EXP inferred from experiment; IAGP association of genotype and phenotype

A dilated cardiomyopathy that has material basis in mutation in the MYH7 gene on chromosome 14q12.

Genes annotated directly (10):
- DES (desmin): IAGP from ClinVar PMID:29253866
- DSC2 (desmocollin 2): IAGP from ClinVar PMID:25741868
- DSP (desmoplakin): IAGP from ClinVar
- MYH7 (myosin heavy chain 7): EXP from CTD; IAGP from ClinVar; IAGP from OMIM; 37 more
- PKP2 (plakophilin 2): IAGP from ClinVar PMID:25741868
- RBM20 (RNA binding motif protein 20): IAGP from ClinVar; IAGP from ClinVar PMID:19712804
- TNNC1 (troponin C1, slow skeletal and cardiac type): IAGP from ClinVar PMID:25741868
- TNNT2 (troponin T2, cardiac type): IAGP from ClinVar
- TTN (titin): IAGP from ClinVar
- VCL (vinculin): IAGP from ClinVar PMID:24033266

Identifier: DOID:0110454
Synonyms: CMD1S
Parent terms: is a autosomal dominant disease; is a left ventricular noncompaction; is a dilated cardiomyopathy
